Organism: Caenorhabditis elegans
Source: WormEnrichr library RNAi Phenotypes WormBase 2018
Set type: genes associated with a phenotype

Genes (27):
- wve-1 (WH2 domain-containing protein;Wiskott-Aldrich syndrome protein family member)
- mtcu-2 (Protein MTO1 homolog, mitochondrial)
- rpb-2 (DNA-directed RNA polymerase II subunit RPB2)
- rpoa-2 (DNA-directed RNA polymerase I subunit RPA2 homolog)
- mev-1 (Succinate dehydrogenase cytochrome b560 subunit, mitochondrial)
- gex-3 (Membrane-associated protein gex-3)
- rpc-25 (DNA-directed RNA polymerase III subunit RPC8)
- sdhb-1 (Succinate dehydrogenase)
- hach-1 (3-hydroxyisobutyryl-CoA hydrolase, mitochondrial)
- sbp-1 (Processed sterol regulatory element binding protein sbp-1)
- rpac-40 (DNA-directed RNA polymerases I and III subunit RPAC1)
- cpl-1 (Cathepsin L-like)
- rpc-2 (DNA-directed RNA polymerase subunit beta)
- rpb-5 (DNA-directed RNA polymerases I, II, and III subunit RPABC1)
- rpc-1 (DNA-directed RNA polymerase subunit)
- chp-1 (Cysteine and histidine-rich domain-containing protein 1)
- gex-2 (Cytoplasmic FMR1-interacting protein homolog)
- mdt-15 (Mediator of RNA polymerase II transcription subunit 15)
- elo-2 (Long chain fatty acid elongase 2)
- fat-6 (Delta(9)-fatty-acid desaturase fat-6)
- ama-1 (DNA-directed RNA polymerase II subunit RPB1)
- spp-5 (Saposin B-type domain-containing protein)
- C36B1.14 (Cysteine-rich PDZ-binding protein)
- fat-2 (Delta(12) fatty acid desaturase fat-2;Fatty acid desaturase)
- sdhd-1 (Putative succinate dehydrogenase)
- tftc-3 (TPR_REGION domain-containing protein)
- rpb-3 (DNA-directed RNA polymerase RpoA/D/Rpb3-type domain-containing protein)

Set: fewer eggs laid WBPhenotype:0001905
